Relations of Homo sapiens ACAA2 in MSigDB transcription factor motif sets, through Pathway Commons

ACAA2 has its expression controlled by CEBPB; CRX; MYOD1; PITX2; SRF; TCF3.